DOTC2-4510
Homo sapiens, Harmonizome dataset COSMIC Cell Line Gene CNV Profiles

Set type: cell line
Association: gene-cell line associations by copy number variation of gene across cell lines
Measurement: copy number variation by microarray

Low copy number (34):
- C5orf63 (chromosome 5 open reading frame 63)
- MARCHF3 (membrane associated ring-CH-type finger 3)
- VMP1 (vacuole membrane protein 1)
- PTPRA (protein tyrosine phosphatase receptor type A)
- MTA3 (metastasis associated 1 family member 3)
- EML4 (EMAP like 4)
- SGPL1 (sphingosine-1-phosphate lyase 1)
- PCBD1 (pterin-4 alpha-carbinolamine dehydratase 1)
- CHST3 (carbohydrate sulfotransferase 3)
- COX7A2L (cytochrome c oxidase subunit 7A2 like)
- SPOCK2 (SPARC (osteonectin), cwcv and kazal like domains proteoglycan 2)
- KCNG3 (potassium voltage-gated channel modifier subfamily G member 3)
- SLC29A3 (solute carrier family 29 member 3)
- UNC5B (unc-5 netrin receptor B)
- UNC5B-AS1 (UNC5B antisense RNA 1)
- ANAPC16 (anaphase promoting complex subunit 16)
- ASCC1 (activating signal cointegrator 1 complex subunit 1)
- VSIR (V-set immunoregulatory receptor)
- CDH23 (cadherin related 23)
- C10orf105 (chromosome 10 open reading frame 105)
- PSAP (prosaposin)
- SLC38A2 (solute carrier family 38 member 2)
- SNORD75 (small nucleolar RNA, C/D box 75)
- OR4F5 (olfactory receptor family 4 subfamily F member 5)
- GSTT4 (glutathione S-transferase theta 4)
- FAM86DP (family with sequence similarity 86 member D, pseudogene)
- ZNF705A (zinc finger protein 705A)
- FAM66A (family with sequence similarity 66 member A)
- LOC649352 (ubiquitin carboxyl-terminal hydrolase 17-like protein 2-like)
- LOC391322 (D-dopachrome tautomerase-like)
- GSTT1 (glutathione S-transferase theta 1)
- OR2T11 (olfactory receptor family 2 subfamily T member 11)
- GSTTP2 (glutathione S-transferase theta pseudogene 2)
- OR2T10 (olfactory receptor family 2 subfamily T member 10)
